budding index: decreased
Saccharomyces cerevisiae S288C, Saccharomyces Genome Database phenotype annotations

The percentage or fraction of budded cells in a population.

Child terms with annotated genes: budding index: decreased (sodium chloride) (3); budding index: decreased (Calcofluor White) (1)

Genes whose perturbation gives this phenotype (58):
- YOR309C: null, homozygous diploid, large-scale survey PMID:12829295
- HSL1 (protein kinase HSL1): overexpression, classical genetics, increase in number of unbudded cells PMID:22576366
- RPT1 (proteasome regulatory particle base subunit RPT1): reduction of function, classical genetics PMID:9724628
- RPL12B (60S ribosomal protein uL11 RPL12B): null, homozygous diploid, large-scale survey PMID:12829295
- CDC33 (translation initiation factor eIF4E): conditional, classical genetics, elevated temperature (35°C) PMID:3062383
- LMO1 (Lmo1p): null, homozygous diploid, large-scale survey PMID:12829295
- SHE1 (She1p): overexpression, classical genetics, G1 arrested cells considerably larger than control cells PMID:7762298
- DIP5 (dicarboxylic amino acid permease): null, homozygous diploid, large-scale survey PMID:12829295
- RSA1 (Rsa1p): null, homozygous diploid, large-scale survey PMID:12829295
- ATP15 (F1F0 ATP synthase subunit epsilon): null, homozygous diploid, large-scale survey PMID:12829295
- MBP1 (transcription factor MBP1): null, homozygous diploid, reduction in budding index (Nbudded/Ntotal) PMID:34346754
- BEM1 (phosphatidylinositol-3-phosphate-binding protein BEM1): null, homozygous diploid, large-scale survey PMID:12829295
- RPS23B (40S ribosomal protein uS12 RPS23B): null, homozygous diploid, large-scale survey PMID:12829295
- RGA2 (GTPase-activating protein RGA2): null, homozygous diploid, large-scale survey PMID:12829295
- LSM6 (U4/U6-U5 snRNP complex subunit LSM6): null, homozygous diploid, large-scale survey PMID:12829295
- YRA1 (RNA-binding protein YRA1): overexpression, classical genetics, G1 arrested cells not accompanied by cell enlargement PMID:7762298
- GND1 (phosphogluconate dehydrogenase (decarboxylating) GND1): null, classical genetics, 45% decrease in the number of colony forming units, an indicator of budding index, relative to wt; a PMID:39082808
- MRT4 (ribosome assembly factor MRT4): null, homozygous diploid, large-scale survey PMID:12829295
- KTR4 (putative mannosyltransferase): null, homozygous diploid, large-scale survey PMID:12829295
- KAP120 (karyopherin KAP120): null, homozygous diploid, large-scale survey PMID:12829295
- SAM37 (SAM complex subunit SAM37): null, homozygous diploid, large-scale survey PMID:12829295
- NEW1 (New1p): null, homozygous diploid, large-scale survey PMID:12829295
- FYV5 (Fyv5p): null, homozygous diploid, large-scale survey PMID:12829295
- STB5 (Stb5p): null, classical genetics, 43% decrease in the number of colony forming units, an indicator of budding index, relative to wt; a PMID:39082808
- RHO1 (Rho family GTPase RHO1): overexpression, classical genetics, G1 arrested cells considerably larger than control cells PMID:7762298
- MCM1 (transcription factor MCM1): overexpression, classical genetics, G1 arrested cells considerably larger than control cells PMID:7762298
- MIT1 (Mit1p): null, homozygous diploid, large-scale survey PMID:12829295
- RAS2 (Ras family GTPase RAS2): null, classical genetics, nutrient limitation PMID:17710147
- ALG5 (dolichyl-phosphate beta-glucosyltransferase): null, homozygous diploid, large-scale survey PMID:12829295
- SRP40 (Srp40p): null, homozygous diploid, large-scale survey PMID:12829295
- OYE3 (NADPH dehydrogenase): null, homozygous diploid, large-scale survey PMID:12829295
- SNF6 (Snf6p): null, homozygous diploid, large-scale survey PMID:12829295
- PWP2 (snoRNA-binding rRNA-processing protein PWP2): repressible, classical genetics PMID:17192414
- TUB2 (beta-tubulin): overexpression, classical genetics, SD-raffinose + 2% galactose, relative budding index compared to control: 0.40 PMID:7762298
- CDC42 (Rho family GTPase CDC42): conditional, classical genetics, reduced temperature (16°C) PMID:9422741; conditional, classical genetics PMID:9422741
- PRS3 (ribose phosphate diphosphokinase subunit PRS3): null, homozygous diploid, large-scale survey PMID:12829295
- BEM4 (Bem4p): null, homozygous diploid, large-scale survey PMID:12829295
- CTR9 (Ctr9p): null, homozygous diploid, strongly reduced budding index PMID:23234503
- CDC25 (Ras family guanine nucleotide exchange factor CDC25): reduction of function, classical genetics PMID:16549685
- NUP100 (FG-nucleoporin NUP100): null, homozygous diploid, large-scale survey PMID:12829295
- PGD1 (Pgd1p): null, classical genetics, 66% decrease in the number of colony forming units, an indicator of budding index, relative to wt; a PMID:39082808
- HSP82 (Hsp90 family chaperone HSP82): null, homozygous diploid, large-scale survey PMID:12829295
- GSH1 (glutamate--cysteine ligase): null, classical genetics, in biofilm mats PMID:18557947
- MCD4 (mannose-ethanolamine phosphotransferase MCD4): conditional, classical genetics, elevated temperature (37°C) | Zymolyase PMID:9335583
- SIP4 (Sip4p): null, homozygous diploid, large-scale survey PMID:12829295
- GLR1 (glutathione-disulfide reductase GLR1): null, classical genetics, in biofilm mats PMID:18557947
- RPS6B (40S ribosomal protein eS6 RPS6B): null, homozygous diploid, large-scale survey PMID:12829295
- SOD2 (superoxide dismutase SOD2): null, homozygous diploid, large-scale survey PMID:12829295
- CCT4 (chaperonin-containing T-complex subunit CCT4): reduction of function, classical genetics, nonpermissive temperature (35°C), 84% of cells are unbudded after 6 hr, compared to 34% for wild-type PMID:7916461
- HPT1 (hypoxanthine phosphoribosyltransferase): null, homozygous diploid, large-scale survey PMID:12829295
- RPL1A (60S ribosomal protein uL1 RPL1A): null, homozygous diploid, large-scale survey PMID:12829295
- HSF1 (stress-responsive transcription factor HSF1): overexpression, classical genetics, G1 arrested cells not accompanied by cell enlargement PMID:7762298
- BUR2 (Bur2p): null, homozygous diploid, large-scale survey PMID:12829295
- IRC22 (Irc22p): null, homozygous diploid, large-scale survey PMID:12829295
- SRL3 (DNA-binding protein SRL3): overexpression, classical genetics, percentage of unbudded cells in asynchronous mid-log phase cultures increased from 32.2% in wt cells PMID:28839131
- RPS7A (40S ribosomal protein eS7 RPS7A): null, homozygous diploid, large-scale survey PMID:12829295
- YPL257W (uncharacterized protein): null, homozygous diploid, large-scale survey PMID:12829295
- MTQ2 (S-adenosylmethionine-dependent methyltransferase): null, homozygous diploid, large-scale survey PMID:12829295
